Gene-disease associations from all sources, text mining included, DisGeNET
Organism: Homo sapiens

Low Cardiac Output Syndrome: NFE2L2
Low Grade Astrocytic Tumor: GFAP, MAP2K1
Low Grade B-Cell Non-Hodgkin's Lymphoma: IGH, PDLIM7, LEF1
Low Grade Ductal Breast Carcinoma In Situ: CCND1
Low Grade Fibromyxoid Sarcoma with Giant Collagen Rosettes: FUS, CREB3L2
Low Grade Gastric Intraepithelial Neoplasia: GATA4, GATA5
Low Grade Malignant Neoplasm: MUC1
Low Grade Malignant Peripheral Nerve Sheath Tumor: CDKN2A, H3P10
Low IQ: HLA-DQA1, HLA-DQA2, HLA-DRB1, MAP1B
Low Molecular Weight Proteinuria with Hypercalciuria and Nephrocalcinosis: CLCN5
Low T3 Syndrome: ALB, SLC16A2, SLC16A10
Low alkaline phosphatase: ALPL, SLC35A2, SLC39A4, PIGS
Low anorectal malformation: MYH14
Low anterior resection syndrome: LARS1, RIEG2, DCPS, SLURP1
Low density lipoprotein receptor adaptor protein 1 mutation: PCSK9
Low density lipoprotein receptor mutation: ALPL, APOB, ACE, PCSK9
Low grade appendiceal mucinous neoplasm: GNAS, KRAS, TP53, TWIST1, SATB2
Low grade central osteosarcoma: MDM2, CDK4
Low grade dysplastic nodule: CASP8
Low grade fever: CALR, JAK2, MIPEP, MPL, TET2
Low insertion of columella: TSPEAR
Low maternal serum estriol: CYP11A1, POR
Low phospholipid-associated cholelithiasis: ABCB4, ABCB11, ABCC2, SLC4A2, ABCG8
Low pulse pressure: ALB
Low renal threshold for glucose: INS, HNF1A
Low serum calcitriol: CYP27B1, DMP1, LRP5, ENPP1, CYP2R1
Low urinary cyclic AMP response to PTH administration: GNAS, STX16, GNAS-AS1
Low-frequency sensorineural hearing impairment: WFS1
Low-molecular-weight proteinuria: CLCN5, CTNS, LRP2, OCRL
Low-output congestive heart failure: SLC25A3, TTN, TTN-AS1
Low-renin essential hypertension: REN, AGT, KCNK9
Low-to-normal blood pressure: CLCNKB, KCNJ1, SLC12A1, SLC12A3
Lower Extremity Deformities, Congenital: HOXD10, PCSK5
Lower Extremity Paresis: BCHE, PLAT, GJB1
Lower abdominal pain: NLRP3
Lower airway obstruction: IL10
Lower extremity joint dislocation: UBE2A
Lower eyelid ectropion: CDH1, CTNND1, DHODH, DLX4
Lower eyelid entropion: RBM19, MBD5
Lower gastrointestinal perforation: BTBD8
